Disease: vestibular neuronitis
Species: Xenopus tropicalis
Database: Alliance of Genome Resources disease annotations
Description: A inner ear infectious disease caused by a viral infection which involves inflammation of the vestibular nerve. It usually results as a complication of an upper respiratory infection. This causes sudden and severe vertigo, nausea and vomiting. Auditory symptoms are usually absent.
Identifier: DOID:12683
Synonyms: Acute Peripheral Vestibulopathies; Acute Peripheral Vestibulopathy; Acute Vestibular Neuritis; Epidemic Neurolabyrinthitides; Epidemic Neurolabyrinthitis; Episodic Recurrent Vertigo
Parent terms: is a vestibulocochlear nerve disease; is a viral infectious disease
Evidence codes: IEA electronic annotation

Associated genes (4):
- apcs.2 (amyloid P component, serum, gene 2): marker via orthology, IEA based on CRP (Hsa)
- apcs.3 (amyloid P component, serum gene 1): marker via orthology, IEA based on CRP (Hsa)
- crp.1 (C-reactive protein, pentraxin-related, gene 1): marker via orthology, IEA based on CRP (Hsa)
- crp.2 (C-reactive protein, pentraxin-related, gene 2): marker via orthology, IEA based on CRP (Hsa)
